GO term: myosin II complex
Species: Dictyostelium discoideum
Database: Gene Ontology annotations
Description: A myosin complex containing two class II myosin heavy chains, two myosin essential light chains and two myosin regulatory light chains. Also known as classical myosin or conventional myosin, the myosin II class includes the major muscle myosin of vertebrate and invertebrate muscle, and is characterized by alpha-helical coiled coil tails that self assemble to form a variety of filament structures.
Identifier: GO:0016460
Parent terms: is a myosin complex
Aspect: cellular component
Evidence codes: IBA biological aspect of ancestor; IDA direct assay

Genes annotated directly (3):
- mhcA (myosin II heavy chain): part of, IDA PMID:4278009; IBA
- mlcE (essential myosin light chain): is active in, IDA PMID:4278009 | part of, IBA
- mlcR (Regulatory myosin light chain): is active in, IDA PMID:4278009 | part of, IBA
